Organism: Caenorhabditis elegans
Source: Gene Ontology annotations
Aspect: biological process
Evidence codes: IBA biological aspect of ancestor; ISS sequence or structural similarity

Genes annotated directly (1):
- tipn-1 (Protein TIPIN homolog): involved in, ISS

Genes annotated directly: involved in, IBA (6):
eme-1, fcd-2, hpr-17, hpr-9, mre-11, mus-81

GO term: mitotic intra-S DNA damage checkpoint signaling
A mitotic cell cycle checkpoint that slows DNA synthesis in response to DNA damage by the prevention of new origin firing and the stabilization of slow replication fork progression.
Identifier: GO:0031573
Synonyms: intra-S DNA damage checkpoint; mitotic intra-S DNA damage checkpoint; signal transduction involved in intra-S DNA damage checkpoint
Parent terms: is a mitotic DNA damage checkpoint signaling
